Organism: Canis lupus familiaris
Source: Gene Ontology annotations
Aspect: biological process
Evidence codes: IBA biological aspect of ancestor; IEA electronic annotation

Genes annotated directly (2):
- SGPP2 (sphingosine-1-phosphate phosphatase 2): involved in, IBA
- SGPP1 (sphingosine-1-phosphate phosphatase 1): involved in, IBA

Genes annotated directly: involved in, IBA; IEA (7):
EPHX2, PLPP2, PLPP3, PLPP5, PLPP6, PLPPR3, PLPPR4

Genes annotated directly: involved in, IEA (5):
PLPP1, PLPP4, PLPPR1, PLPPR2, PLPPR5

Further genes annotated to more specific terms (33):
INPP5B, FIG4, MTMR10, OCRL, LOC487974, MTMR2, SYNJ2, INPP5J, MTMR6, PTEN, MTM1, MTMR9, INPP5E, MTMR12, SYNJ1, MTMR3, PIP4P2, IMPA2, INPP5A, INPPL1, BPNT1, SACM1L, PIP4P1, INPP5F, INPP5D,
MTMR11, MTMR7, MTMR4, INPP1, MTMR1, INPP5K, BPNT2, IMPA1

GO term: phospholipid dephosphorylation
The process of removing one or more phosphate groups from a phosphorylated lipid, any member of a group of substances soluble in lipid solvents but only sparingly soluble in aqueous solvents.
Identifier: GO:0046839
Parent terms: is a dephosphorylation; is a lipid modification
Child terms with annotated genes: phosphatidylinositol dephosphorylation (33)
